Organism: Homo sapiens
Source: Harmonizome dataset HMDB Metabolites of Enzymes
Set type: metabolite
Association: protein-metabolite associations by manual literature curation
Measurement: association by literature curation

Genes (55):
ABCC3, GSS, ABCC2, GPX5, GPX8, GLO1, GSTM3, GSTT1, RALBP1, GSTO2, GLRX2, HAGHL, GGT7, GSTO1, GSTA5, GSR, GSTM5, GSTP1, GPX3, GPX6, GPX4, ESD, GSTM2, GGT6, GSTT4,
GSTA4, GGT1, PTGES, GGT2P, GSTM1, MGST1, GSTM4, GLRX, MGST3, GGT3P, ABCC5, ABCC4, GSTA3, HPGDS, GSTZ1, LTC4S, MGST2, GPX7, PRDX6, GSTT2B, GSTK1, GSTA1, GPX2, TXNDC12, GGT5,
GPX1, GSTT2, ABCC1, GSTA2, HAGH

Gene set: Glutathione
Link: http://www.hmdb.ca/metabolites/HMDB00125
